Organism: Homo sapiens
Source: Harmonizome dataset HMDB Metabolites of Enzymes
Set type: metabolite
Association: protein-metabolite associations by manual literature curation
Measurement: association by literature curation

Genes (34):
LPL LIPA DGAT1 LIPE CD36 PNPLA4 P4HB DGAT2 PLB1 APOA1 CPT1B APOB SLC27A1 PNLIP APOE PNLIPRP2 CETP PNPLA3 APOC3 MTTP LIPG MOGAT2 CES1 CPT2 APOA4
MGLL LIPC MOGAT3 CPT1A CEL APOA5 PNLIPRP1 LIPF MOGAT1

Gene set: TG(18:4(6Z,9Z,12Z,15Z)/22:5(7Z,10Z,13Z,16Z,19Z)/18:4(6Z,9Z,12Z,15Z))
Link: http://www.hmdb.ca/metabolites/HMDB55519
